TCF7L1 (transcription factor 7 like 1)
Homo sapiens, ChEA3 tissue library, upper GI

Content: genes co-expressed with the factor in samples of this tissue

Co-expressed genes (300):
RP11-781E19.1, PCP2, RP11-467J12.3, SLC4A1APP2, RPL32P26, PAIP1P1, RPL7AP65, VN1R80P, PPIAP6, RAC1P4, AC010150.1, RP11-326C3.16, ZSWIM5P2, RP11-158M2.6, GGN, OR10AA1P, GAPDHP44, RP1-228P16.7, AC004938.5, MTCYBP3, TWIST2, NPM1P13, CTD-2063L20.1, RP11-578F21.1, RP11-1281K21.10,
RPL30P11, AP000281.1, PAMR1, FREM1, RP11-347C18.1, MRPL49P1, CATSPERE, HUNK, KLHL14, RP1-190J20.2, RP11-144L1.8, ZNF385D, MARCKS, PCDHGA1, MDK, RPS3AP5, RPL24, CACNG2, RP11-20O24.1, HSD17B2, UTP23, LSM8, H3C9P, RP11-266I3.1, ZNF175,
RPS15A, RPL23AP46, MAMSTR, RPL39, PTN, CTD-3066C23.1, DNLZ, NBPF13P, NXT1P1, FBXL7, RPL9P8, CIMIP5, RPL9P31, AP000354.2, MYL12BP2, GCM2, HOXA5, NDUFB4P1, POSTN, RP11-1042B17.2, RP11-405L18.4, EMP3, RPS12, RPA4, AL645728.1,
SMAD5, RTL8C, PSMB4, RPL27AP5, NPAS3, RP11-100N21.1, CNTN6, HNRNPA1, ZWILCH, CDH11, DAQB-143M3.10, ETFBKMT, NR2F1, UIMC1, RP11-417L14.1, MRE11, SLC25A39P1, UBA52, RP11-120J4.1, C14orf93, CASP8, UQCRBP1, PTX3, NACA4P, PDCD6IPP2,
EEF1A1P36, YWHAZP6, USP8P1, FABP5P1, POLI, DDO, RPL30, RPS4XP1, UGT2A1, PPP4R1L, EID2B, KCNJ14, ZNF780B, KRTAP5-4, PMF1-BGLAP, FGF22, RP3-417G15.1, EEF1B2P6, RP11-326E7.1, CH17-39B16.1, RPS3AP30, CCR10, ATP6V1G1P7, NMNAT1P1, PHTF2,
MYCBPAP, ZCCHC8, YTHDC1, RP11-93K22.1, EPDR1, RPS28, POFUT3, RP11-114H7.1, FABP5P10, RPS25, MAGED2, PTGES3L, RPL19, MYOCD, NME4, RPS19, P3H1, MICU3, ZSCAN10, RPL12P38, RPL18, OAF, OSR1, ADAMTS5, VPS4A,
SMIM30, PXDN, PROX2, NR2F2, HIGD2B, P2RY11, MAK, RBM7, SKP1P1, SALL1, YY2, SNAI2, INSC, SERPINE2, EDIL3, CD81, CMSS1, SLC13A4, RPL37A, COL21A1, NPW, ZNF503, RPLP2, FTLP10, ACVR1C,
CEP68, HOXA2, LACTB2, MTND6P18, BBOX1, CTSO, SYCP3, TSLIG1, TGIF2, ABHD18, BARX1, SLC12A8, RPL35P2, RP1-228P16.1, OTOG, RPS27, MFAP1, ZNF345, RP11-156G14.6, NKX3-2, RP11-343H5.4, VWDE, SUB1, RP11-51O6.1, AL353662.1,
RPL28, CENATAC, RPSAP8, RHOBTB3, P2RX5-TAX1BP3, RP11-552E4.3, SAMD11, RP11-846F4.6, AMZ2P1, BACC1, FGF9, GRID2, RPS29, RPL23AP83, MFAP4, FAM50B, CGRRF1, GMNN, SOX17, STRA6, RPS20, TIMM13, RPS13, AC020983.5, CISH,
RP3-375P9.2, IFITM2, MEST, RP11-848G14.5, RPF1, RAD9B, RECK, ACTR10, RP11-92K2.2, PLPP5, COIL, RP11-20O24.4, FZD8, PCCB, ADAMTS7, UPF3AP2, DBF4, OPCML, ABCB5, RP11-64K12.1, NFYC, CDK20, CBR4, CTD-2086L14.1, LPO,
LIN37, RPL41P2, PDE8B, TRAPPC6B, RP11-597G23.1, BTF3L4, CTC-539A10.7, TCF21, TUBE1, AC138517.4, C15orf61, ZNF90, MTCO3P13, HECW1, RPS16, MSS51, RPLP0P2, RPS27A, CTD-2192J16.15, CDCA7L, RPL32, LAPTM4A, FHL3, RPS5, CTCFL,
KDM2B, XPNPEP3, RPS9, RNF7, RP11-457M11.6, USP26, PES1P2, METTL4, MAN1C1, THAP5, GPSM3, COL11A1, RP11-390K5.1, RPL13A, RPL5P34, CCN6, MATK, TRPC3, STC1, SLITRK5, RP3-486I3.4, COMMD6, HOXB6, TRIL, ERGIC2
